Organism: Homo sapiens
Source: Harmonizome dataset COMPARTMENTS Curated Protein Localization Evidence Scores
Set type: cellular component
Association: protein-cellular component associations by integrating evidence from manual literature curation
Measurement: association by literature curation

Genes (11):
- DLGAP2 (DLG associated protein 2)
- NEFH (neurofilament heavy chain)
- NEFL (neurofilament light chain)
- SYNM (synemin)
- NEFM (neurofilament medium chain)
- INA (internexin neuronal intermediate filament protein alpha)
- LDLRAP1 (low density lipoprotein receptor adaptor protein 1)
- DST (dystonin)
- PRPH (peripherin)
- NRP1 (neuropilin 1)
- NDEL1 (nudE neurodevelopment protein 1 like 1)

Gene set: neurofilament cytoskeleton
Intermediate filament cytoskeletal structure that is made up of neurofilaments. Neurofilaments are specialized intermediate filaments found in neurons. (Gene Ontology, GO_0060053)
